# mitotic cytokinesis, division site positioning

Organism: Aspergillus nidulans FGSC A4
Source: Gene Ontology annotations
Aspect: biological process
Evidence codes: IEA electronic annotation

The process in which a contractile ring is positioned in a specific location during the mitotic cell cycle. This process is critical for both for both symmetric and asymmetric cell divisions.

Genes annotated directly (1):
- kin1 (protein kin1): involved in, IEA

Identifier: GO:1902408
Synonyms: mitotic cytokinesis, site selection
Parent terms: is a cytokinesis, division site positioning; is a mitotic cytokinetic process
